# Aplastic anemia, idiopathic

Organism: Homo sapiens
Source: DisGeNET, curated associations
Class: Disease or Syndrome

Associated genes (5):
- IFNG (interferon gamma): score 0.31; ORPHANET; 1 papers
- TERC (telomerase RNA component): score 0.31; ORPHANET; 1 papers
- PRF1 (perforin 1): score 0.30; ORPHANET; 1 papers
- TERT (telomerase reverse transcriptase): score 0.30; ORPHANET; 2 papers
- SBDS (SBDS ribosome maturation factor): score 0.30; ORPHANET; 1 papers

UMLS: C0348890
